# redox state: abnormal

Organism: Candida albicans SC5314
Source: Candida Genome Database phenotype annotations

The balance of oxidized and reduced molecules in the cell. Respiration and various environmental factors cause formation of reactive oxygen species which can oxidize and damage cellular components.

Genes whose perturbation gives this phenotype (5):
- HHF1 (histone): null, homozygous diploid, classical genetics, reduced oxidation of Ero1p in the mutant PMID:38000336
- LSM1: null, homozygous diploid, classical genetics, increased calcium load and disturbed mitochondrial redox homeostasis, as well as decreased NADP+/NAD PMID:42075169
- HHT21 (Hht21p): null, homozygous diploid, classical genetics, reduced oxidation of Ero1p in the mutant PMID:38000336
- SMF3 (putative divalent metal ion transporter): null, homozygous diploid, classical genetics, mutant accumulates mitochondrial ROS PMID:42003614
- MSS2: null, homozygous diploid, classical genetics, significant reduction in ROS production during growth on solid agar but not liquid culture PMID:41263677
